Gene list: PMC2860693__F8
Species: Homo sapiens
Database: Harmonizome dataset PFOCR Pathway Figure Associations 2024
Description: Simplified model of the signaling pathways regulating radiation-induced bystander effects (Pathway Figure Optical Character Recognition, )
Study: PMC2860693
Link: https://pfocr.wikipathways.org/figures/PMC2860693__F8.html
Set type: pathway
Association: protein-pathway associations extracted from figures in published literature
Measurement: association by literature curation

Genes (12):
ATM, IGF1R, IGFBP3, LEF1, JAK2, IL6, CAT, STAT3, TNF, IL33, IGF1, MT-CO2
